Organism: Homo sapiens
Source: CellMarker 2.0
Tissue: Cortex
Condition: normal

Marker genes (2):
- Nestin: experiment (PMID 33288841)
- SOX-1: experiment (PMID 33288841)

Cell type: Neuronal precursor cell, Cortex
Papers: Convergent genomic and pharmacological evidence of PI3K/GSK3 signaling alterations in neurons from schizophrenia patients. Neuropsychopharmacology : official publication of the American College of 2020 (PMID 33288841)
